termination of rna polymerase iii transcription
Homo sapiens, Harmonizome dataset GO Biological Process Annotations

The process in which transcription by RNA polymerase III is terminated; Pol III has an intrinsic ability to terminate transcription upon incorporation of 4 to 6 contiguous U residues. (Gene Ontology, GO_0006386)

Link: http://amigo.geneontology.org/amigo/term/GO:0006386
Set type: biological process
Association: gene-biological process associations from curated gene annotations
Measurement: association by literature curation

Genes (17):
- POLR3A (RNA polymerase III subunit A)
- POLR3D (RNA polymerase III subunit D)
- POLR3GL (RNA polymerase III subunit GL)
- POLR3K (RNA polymerase III subunit K)
- POLR2L (RNA polymerase II, I and III subunit L)
- POLR2H (RNA polymerase II, I and III subunit H)
- POLR2F (RNA polymerase II, I and III subunit F)
- POLR3F (RNA polymerase III subunit F)
- POLR3H (RNA polymerase III subunit H)
- POLR1D (RNA polymerase I and III subunit D)
- CRCP (CGRP receptor component)
- POLR1C (RNA polymerase I and III subunit C)
- POLR3C (RNA polymerase III subunit C)
- POLR3B (RNA polymerase III subunit B)
- POLR2K (RNA polymerase II, I and III subunit K)
- POLR3G (RNA polymerase III subunit G)
- POLR2E (RNA polymerase II, I and III subunit E)
